Gene set: ornithine translocase deficiency
Species: Homo sapiens
Database: Harmonizome dataset DISEASES Text-mining Gene-Disease Association Evidence Scores
Description: An amino acid metabolic disorder that has_material_basis in deficiency of ornithine translocase resulting in the accumulation of ammonia in the blood. (Human Disease Ontology, DOID_0050720)
Set type: disease
Association: gene-disease associations from automated text-mining of biomedical literature
Measurement: association by text-mining

Genes (12):
- SLC25A15 (solute carrier family 25 member 15)
- SLC25A2 (solute carrier family 25 member 2)
- SLC25A29 (solute carrier family 25 member 29)
- ACO2 (aconitase 2)
- OTC (ornithine transcarbamylase)
- SLC6A8 (solute carrier family 6 member 8)
- OGDH (oxoglutarate dehydrogenase)
- LIG3 (DNA ligase 3)
- OAT (ornithine aminotransferase)
- DNAH8 (dynein axonemal heavy chain 8)
- GPX5 (glutathione peroxidase 5)
- GPX4 (glutathione peroxidase 4)
